Organism: Homo sapiens
Source: Enrichr library BioPlex 2017
Set type: proteins that physically interact with the named protein or belong to its complex
Resource: http://bioplex.hms.harvard.edu/

Genes (12):
NME2P1, ASXL2, HMGCS1, BID, UBE2T, LZIC, UBE2E1, PMVK, NAA50, ETF1, HDGFL2, SNX3

Gene set: MBD5
